Organism: Homo sapiens
Source: Harmonizome dataset HMDB Metabolites of Enzymes
Set type: metabolite
Association: protein-metabolite associations by manual literature curation
Measurement: association by literature curation

Genes (13):
- TKTL1 (transketolase like 1)
- TKTL2 (transketolase like 2)
- TKFC (triokinase and FMN cyclase)
- GAPDH (glyceraldehyde-3-phosphate dehydrogenase)
- TPI1 (triosephosphate isomerase 1)
- DERA (deoxyribose-phosphate aldolase)
- ALDOA (aldolase, fructose-bisphosphate A)
- GAPDHS (glyceraldehyde-3-phosphate dehydrogenase, spermatogenic)
- ALDOB (aldolase, fructose-bisphosphate B)
- SLCO2A1 (solute carrier organic anion transporter family member 2A1)
- TALDO1 (transaldolase 1)
- TKT (transketolase)
- ALDOC (aldolase, fructose-bisphosphate C)

Gene set: D-Glyceraldehyde 3-phosphate
A glyceraldehyde 3-phosphate that has formula C3H7O6P. (Chemical Entities of Biological Interest Ontology, CHEBI_29052)
Link: http://www.hmdb.ca/metabolites/HMDB01112
